GO term: aminodeoxychorismate synthase activity
Species: Escherichia coli K-12
Database: Gene Ontology annotations
Description: Catalysis of the reaction: L-glutamine + chorismate = 4-amino-4-deoxychorismate + L-glutamate. It is composed of two enzymatic activities (which may be present on one or two polypeptides); the first is a glutaminase which yields ammonia from glutamine, releasing glutamate. The ammonia is used by the second activity which catalyzes the amination of chorismate to form 4-amino-4-deoxychorismate.
Identifier: GO:0046820
Synonyms: 4-amino-4-deoxychorismate synthase activity
Parent terms: is a transaminase activity
Aspect: molecular function
Evidence codes: EXP inferred from experiment; IBA biological aspect of ancestor; IDA direct assay; IEA electronic annotation; IMP mutant phenotype

Genes annotated directly (2):
- pabA (aminodeoxychorismate synthase subunit 2): enables, IMP PMID:4914080; EXP PMID:7592344; IEA; IBA
- pabB (aminodeoxychorismate synthase subunit 1): enables, IDA PMID:2251281; IDA PMID:7592344; IEA; IBA

Complexes and other annotated entities (1):
- Aminodeoxychorismate synthase complex: enables, IDA PMID:8679677
